Organism: Mus musculus
Source: miEAA, miRTarBase mature

microRNAs (19):
- mmu-miR-466n-3p
- mmu-miR-871-5p
- mmu-miR-467g
- mmu-miR-1187
- mmu-miR-466k
- mmu-miR-466i-5p
- mmu-miR-1198-5p
- mmu-miR-466p-5p
- mmu-miR-466d-3p
- mmu-miR-466a-3p
- mmu-miR-669m-3p
- mmu-miR-511-3p
- mmu-miR-466a-5p
- mmu-miR-466d-5p
- mmu-miR-669f-3p
- mmu-miR-466e-3p
- mmu-miR-297b-3p
- mmu-miR-466e-5p
- mmu-miR-466l-5p

microRNA set: Ly96
